MP:0011200 abnormal extraembryonic coelom morphology
Mus musculus, Enrichr library MGI Mammalian Phenotype 2017

Set type: genes associated with a phenotype

Genes (10):
Afdn, Ctdnep1, Dad1, Kat2a, Rangap1, Suz12, Tfap2c, Trim28, Tsix, Washc1
